Organism: Saccharomyces cerevisiae S288C
Source: Gene Ontology annotations
Aspect: molecular function
Evidence codes: EXP inferred from experiment; HDA high-throughput direct assay; IBA biological aspect of ancestor; IDA direct assay; IEA electronic annotation; IGI genetic interaction; IMP mutant phenotype; ISA sequence alignment; ISM sequence model; ISS sequence or structural similarity

Genes annotated directly (100):
- AKL1: enables, HDA PMID:16319894; IEA
- ALK1: enables, IDA PMID:16855400; IEA
- ALK2: enables, IDA (has input ALK2) PMID:16855400; IEA
- ARK1: enables, HDA PMID:16319894; IEA
- ATG1: enables, HDA PMID:16319894; IEA
- BCK1: enables, HDA PMID:16319894; IEA
- BUB1: enables, IDA PMID:7969164; IEA; IBA
- CAF120 (Caf120p): enables, IBA
- CDC15: enables, HDA PMID:16319894; IEA
- CDC28: enables, HDA PMID:16319894; IEA
- CDC5: enables, IDA PMID:12637549; HDA PMID:16319894; IDA PMID:17122856; IMP PMID:17122856; 3 more
- CKA1: enables, HDA PMID:16319894; IEA
- CLA4: enables, HDA PMID:16319894; IEA
- CMK1: enables, HDA PMID:16319894; IEA
- CMK2: enables, HDA PMID:16319894; IEA
- COQ8: enables, IMP PMID:22593570
- CTK1: enables, HDA PMID:16319894; IEA
- DBF2: enables, HDA PMID:16319894; IEA
- DUN1: enables, IDA (has input SML1) PMID:11904430; HDA PMID:16319894; IEA
- ELM1: enables, HDA PMID:16319894; IEA
- FMP48: enables, HDA PMID:16319894; IEA; ISM PMID:17557329
- FPK1: enables, IDA (has input DRS2) PMID:18199685; IDA (has input DNF1) PMID:18199685; IDA (has input DNF2) PMID:18199685; IDA (has input DNF3) PMID:18199685; 1 more
- FRK1: enables, HDA PMID:16319894; IEA; ISS PMID:16039591
- FUS3: enables, HDA PMID:16319894; IEA
- GCN2: enables, IDA PMID:10983975; IDA PMID:2188100; IEA
- GIN4: enables, HDA PMID:16319894; IEA; ISS PMID:9813093
- HAL5: enables, HDA PMID:16319894; IEA
- HRK1: enables, HDA PMID:16319894; IEA
- HRR25: enables, HDA PMID:16319894; IEA
- HSL1: enables, HDA PMID:16319894; IDA PMID:9925642; IEA
- IKS1: enables, HDA PMID:16319894; IEA; IBA
- IME2: enables, HDA PMID:16319894; IDA PMID:7764269; IEA
- IPL1: enables, IDA PMID:10072382; IDA (has input DAM1) PMID:11799062; IDA PMID:16143104; HDA PMID:16319894; 3 more
- IRE1: enables, HDA PMID:16319894; IEA
- ISR1: enables, IEA; ISS PMID:9720220
- KCC4: enables, HDA PMID:16319894; IEA
- KIC1: enables, IDA PMID:9813095; IEA
- KIN1: enables, HDA PMID:16319894; IEA
- KIN2: enables, HDA PMID:16319894; IEA
- KIN28: enables, HDA PMID:16319894; IEA
- KIN3: enables, HDA PMID:16319894; IEA
- KIN4: enables, HDA PMID:16319894; IEA
- KIN82: enables, HDA PMID:16319894; IEA
- KNS1: enables, HDA PMID:16319894; IEA
- KSP1: enables, HDA PMID:16319894; IEA
- KSS1: enables, HDA PMID:16319894; IEA
- MCK1: enables, HDA PMID:16319894; IEA
- MEC1: enables, IDA PMID:11095737; IGI with SML1 (has input DNA2) PMID:21841787; IEA
- MEK1: enables, HDA PMID:16319894; IEA
- MKK1: enables, HDA PMID:16319894; IEA
- MPS1: enables, HDA PMID:16319894; IDA (has input MAD1) PMID:8688079; IEA
- NNK1: enables, HDA PMID:16319894; IEA
- PBS2: enables, HDA PMID:16319894; IEA
- PHO85: enables, HDA PMID:16319894; IEA
- PKH2: enables, IDA (has input PKC1) PMID:10567559; HDA PMID:16319894; IEA
- PKH3: enables, HDA PMID:16319894; IEA; ISS PMID:10567559
- PKP1: enables, IDA PMID:17918780; IEA
- PKP2: enables, HDA PMID:16319894; IDA PMID:17918780; IEA
- PRK1: enables, HDA PMID:16319894; IEA
- PRR1: enables, HDA PMID:16319894; IEA
- PRR2: enables, HDA PMID:16319894; IEA
- PSK1: enables, HDA PMID:16319894; IEA
- PTK1: enables, IEA; ISA PMID:8920934
- PTK2: enables, HDA PMID:16319894; IDA (has input PMA1) PMID:16510118; IEA
- RAD53: enables, HDA PMID:16319894; IEA
- RCK1: enables, HDA PMID:16319894; IEA
- RCK2: enables, HDA PMID:16319894; IEA
- RIM11: enables, HDA PMID:16319894; IEA
- RIM15: enables, HDA PMID:16319894; IDA (has input MSN2) PMID:24140345; IDA (has input RIM15) PMID:9111339; IDA (has input RIM15) PMID:9744870; 1 more
- RIO1: enables, IDA PMID:11972772; IDA (has input RIO1) PMID:25851096; IDA (has input RPA43) PMID:25851096
- RIO2: enables, IDA PMID:12690111; IEA; IBA
- SAK1: enables, HDA PMID:16319894; IEA
- SAT4: enables, HDA PMID:16319894; IEA
- SKG3 (Skg3p): enables, IBA
- SKM1: enables, HDA PMID:16319894; IEA
- SKS1: enables, HDA PMID:16319894; IEA
- SKY1: enables, HDA PMID:16319894; IEA
- SLT2: enables, HDA PMID:16319894; IEA
- SNF1: enables, HDA PMID:16319894; IEA
- SPS1: enables, HDA PMID:16319894; ISS PMID:25409301
- SSK22: enables, HDA PMID:16319894; IEA
- SSN3: enables, HDA PMID:16319894; IEA
- STE11: enables, HDA PMID:16319894; IEA; IBA
- STE20: enables, HDA PMID:16319894; IEA
- SWE1: enables, HDA PMID:16319894; IEA
- TDA1: enables, HDA PMID:16319894; IEA
- TEL1: enables, IDA PMID:11095737
- TOR1: enables, IMP PMID:10329624; EXP PMID:18270585
- TOS3: enables, HDA PMID:16319894; IEA
- TPK1: enables, HDA PMID:16319894; IEA
- TPK2: enables, HDA PMID:16319894; IEA
- TPK3: enables, HDA PMID:16319894; IEA
- VHS1: enables, HDA PMID:16319894; IEA
- VPS34 (phosphatidylinositol 3-kinase VPS34): enables, IDA PMID:7989323
- YAK1: enables, HDA PMID:16319894; IEA
- YCK1: enables, HDA PMID:16319894; IEA
- YCK2: enables, HDA PMID:16319894; IEA
- YCK3: enables, HDA PMID:16319894; IEA
- YGK3: enables, HDA PMID:16319894; IEA; IBA
- YPL150W: enables, HDA PMID:16319894; IEA

Genes annotated directly: enables, IEA (26):
- PKC1
- CBK1
- SSK2
- SMK1
- MRK1
- PSK2
- PKH1
- CAK1
- MKK2
- YPK3
- YPK2
- CDC7
- CHK1
- STE7
- CKA2
- YPK1
- RTK1
- KKQ8
- DBF20
- VPS15
- HOG1
- BUD32
- SGV1
- SCH9
- KDX1
- NPR1

Shown not to apply (2):
- COQ8 : enables, IDA PMID:27499294
- TRA1 (histone acetyltransferase TRA1): enables, IDA PMID:9756893

Further genes annotated to more specific terms (9):
ENV7, FMP52, GAL83, SIP1, SIP2, SLN1, SNF4, TOR2, YPD1

GO term: protein kinase activity
Catalysis of the phosphorylation of an amino acid residue in a protein, usually according to the reaction: a protein + ATP = a phosphoprotein + ADP.
Identifier: GO:0004672
Parent terms: is a kinase activity; is a phosphotransferase activity, alcohol group as acceptor; is a catalytic activity, acting on a protein
Child terms with annotated genes: protein histidine kinase activity (1); protein serine/threonine kinase activity (125); protein serine/threonine/tyrosine kinase activity (11); protein tyrosine kinase activity (11); histidine phosphotransfer kinase activity (2); histone kinase activity (3); cyclin-dependent protein kinase activity (8); protein serine kinase activity (120)
